AMP transmembrane transporter activity
Mus musculus, Gene Ontology annotations

Enables the transfer of AMP, adenosine monophosphate, from one side of a membrane to the other.

Identifier: GO:0080122
Synonyms: adenosine monophosphate transmembrane transporter activity
Parent terms: is a adenine nucleotide transmembrane transporter activity; is a purine ribonucleotide transmembrane transporter activity
Aspect: molecular function
Evidence codes: IBA biological aspect of ancestor; IEA electronic annotation; ISO sequence orthology; ISS sequence or structural similarity

Genes annotated directly (2):
- Slc25a42 (solute carrier family 25, member 42): enables, ISS; IEA; ISO
- Slc25a17 (solute carrier family 25 (mitochondrial carrier, peroxisomal membrane protein), member 17): enables, ISS; IBA; IEA; ISO
